Organism: Homo sapiens
Source: Enrichr library DSigDB
Set type: genes related to a drug: targets, kinase assay hits, perturbation signatures and literature links
Resource: http://tanlab.ucdenver.edu/DSigDB/DSigDBv1.0/

Genes (13):
ADRA1A, ADRA1B, ADRA1D, BAX, BCL2, CDKN1B, CYP1A2, CYP2C19, CYP2C9, CYP2D6, CYP3A4, HTT, SLC5A7

Gene list: terazosin CTD 00001883
